# Pancreas Male 70-79

Organism: Homo sapiens
Source: Enrichr library GTEx Tissues V8 2023
Set type: genes expressed above or below average in a tissue or tissue sample
Resource: https://gtexportal.org/home/

Up-regulated or higher (100):
- AKR7A3 (aldo-keto reductase family 7 member A3)
- AMY1C (amylase alpha 1C)
- AQP12A (aquaporin 12A)
- AQP12B (aquaporin 12B)
- ASCL5 (achaete-scute family bHLH transcription factor 5)
- BHLHA15 (basic helix-loop-helix family member a15)
- BNIP3 (BCL2 interacting protein 3)
- C2CD4B (C2 calcium dependent domain containing 4B)
- CATSPERB (catsper channel auxiliary subunit beta)
- CCNO (cyclin O)
- CEL (carboxyl ester lipase)
- CELA2A (chymotrypsin like elastase 2A)
- CELA2B (chymotrypsin like elastase 2B)
- CELA3A (chymotrypsin like elastase 3A)
- CELA3B (chymotrypsin like elastase 3B)
- CFC1 (cryptic, EGF-CFC family member 1)
- CFTR (CF transmembrane conductance regulator)
- CLPS (colipase)
- COMTD1 (catechol-O-methyltransferase domain containing 1)
- CPA1 (carboxypeptidase A1)
- CPA2 (carboxypeptidase A2)
- CPB1 (carboxypeptidase B1)
- CTRB1 (chymotrypsinogen B1)
- CTRB2 (chymotrypsinogen B2)
- CTRC (chymotrypsin C)
- CTRL (chymotrypsin like)
- CUZD1 (CUB and zona pellucida like domains 1)
- CXCL2 (C-X-C motif chemokine ligand 2)
- EPB41L4B (erythrocyte membrane protein band 4.1 like 4B)
- ERO1B (endoplasmic reticulum oxidoreductase 1 beta)
- ERP27 (endoplasmic reticulum protein 27)
- F3 (coagulation factor III, tissue factor)
- FAM3B (FAM3 metabolism regulating signaling molecule B)
- FKBP11 (FKBP prolyl isomerase 11)
- FSCN2 (fascin actin-bundling protein 2, retinal)
- FUT1 (fucosyltransferase 1 (H blood group))
- GCG (glucagon)
- GOLGA8B (golgin A8 family member B)
- GP2 (glycoprotein 2)
- GPR150 (G protein-coupled receptor 150)
- IFITM5 (interferon induced transmembrane protein 5)
- IL22RA1 (interleukin 22 receptor subunit alpha 1)
- IL32 (interleukin 32)
- INS (insulin)
- KCNK16 (potassium two pore domain channel subfamily K member 16)
- KIRREL2 (kirre like nephrin family adhesion molecule 2)
- KLK1 (kallikrein 1)
- KSR1 (kinase suppressor of ras 1)
- LENG9 (leukocyte receptor cluster member 9)
- LHFPL5 (LHFPL tetraspan subfamily member 5)
- LMF2 (lipase maturation factor 2)
- MAP3K21 (mitogen-activated protein kinase kinase kinase 21)
- MNX1 (motor neuron and pancreas homeobox 1)
- NR5A2 (nuclear receptor subfamily 5 group A member 2)
- OR10G4 (olfactory receptor family 10 subfamily G member 4)
- OR9I1 (olfactory receptor family 9 subfamily I member 1)
- P4HB (prolyl 4-hydroxylase subunit beta)
- PDCD4 (programmed cell death 4)
- PDIA2 (protein disulfide isomerase family A member 2)
- PDX1 (pancreatic and duodenal homeobox 1)
- PGGHG (protein-glucosylgalactosylhydroxylysine glucosidase)
- PLA2G1B (phospholipase A2 group IB)
- PLEKHH3 (pleckstrin homology, MyTH4 and FERM domain containing H3)
- PLIN5 (perilipin 5)
- PNLIP (pancreatic lipase)
- PNLIPRP1 (pancreatic lipase related protein 1)
- PNLIPRP2 (pancreatic lipase related protein 2 (gene/pseudogene))
- POU5F1 (POU class 5 homeobox 1)
- PPP2R2D (protein phosphatase 2 regulatory subunit Bdelta)
- PRSS1 (serine protease 1)
- PRSS2 (serine protease 2)
- PTF1A (pancreas associated transcription factor 1a)
- RBM20 (RNA binding motif protein 20)
- RBPJL (recombination signal binding protein for immunoglobulin kappa J region like)
- REG1A (regenerating family member 1 alpha)
- REG1B (regenerating family member 1 beta)
- REG3A (regenerating family member 3 alpha)
- SCGB1C1 (secretoglobin family 1C member 1)
- SCTR (secretin receptor)
- SERPINA3 (serpin family A member 3)
- SERPINI2 (serpin family I member 2)
- SLC30A8 (solute carrier family 30 member 8)
- SLC38A5 (solute carrier family 38 member 5)
- SLC39A5 (solute carrier family 39 member 5)
- SLC43A1 (solute carrier family 43 member 1)
- SPINK1 (serine peptidase inhibitor Kazal type 1)
- SRPRA (SRP receptor subunit alpha)
- SST (somatostatin)
- ST6GALNAC4 (ST6 N-acetylgalactosaminide alpha-2,6-sialyltransferase 4)
- SYCN (syncollin)
- TBC1D30 (TBC1 domain family member 30)
- TC2N (tandem C2 domains, nuclear)
- TECPR1 (tectonin beta-propeller repeat containing 1)
- TMEM52 (transmembrane protein 52)
- TPRN (taperin)
- TRPV6 (transient receptor potential cation channel subfamily V member 6)
- TUBG2 (tubulin gamma 2)
- UNC5CL (unc-5 family C-terminal like)
- XBP1 (X-box binding protein 1)
- ZNF710 (zinc finger protein 710)
